Organism: Homo sapiens
Source: Harmonizome dataset GO Molecular Function Annotations 2025
Set type: molecular function
Association: gene-molecular function associations from curated gene annotations
Measurement: association by literature curation

Genes (16):
- CTNNB1 (catenin beta 1)
- SMAD7 (SMAD family member 7)
- TGFB1I1 (transforming growth factor beta 1 induced transcript 1)
- SMAD9 (SMAD family member 9)
- SMURF1 (SMAD specific E3 ubiquitin protein ligase 1)
- SMAD5 (SMAD family member 5)
- SMAD3 (SMAD family member 3)
- AXIN1 (axin 1)
- FKBP1A (FKBP prolyl isomerase 1A)
- TGFBR1 (transforming growth factor beta receptor 1)
- SMAD6 (SMAD family member 6)
- ACVR1B (activin A receptor type 1B)
- SMAD4 (SMAD family member 4)
- SMAD1 (SMAD family member 1)
- SMAD2 (SMAD family member 2)
- AXIN2 (axin 2)

Set: I-SMAD binding
Interacting selectively and non-covalently with an inhibitory SMAD signaling protein. (Gene Ontology, GO_0070411)
Link: http://amigo.geneontology.org/amigo/term/GO:0070411
